transmembrane receptor protein tyrosine kinase activity
Aspergillus nidulans FGSC A4, Gene Ontology annotations

Combining with a signal and transmitting the signal from one side of the membrane to the other to initiate a change in cell activity by catalysis of the reaction: ATP + a protein-L-tyrosine = ADP + a protein-L-tyrosine phosphate.

Identifier: GO:0004714
Parent terms: is a protein tyrosine kinase activity; is a transmembrane receptor protein kinase activity
Aspect: molecular function
Evidence codes: IEA electronic annotation

Genes annotated directly (1):
- ANIA_03530 (uncharacterized protein): enables, IEA
